Organism: Drosophila melanogaster
Source: Gene Ontology annotations
Aspect: biological process
Evidence codes: IEP expression pattern; IMP mutant phenotype

Genes annotated directly (6):
- Npc2a (Niemann-Pick type C-2a): involved in, IEP PMID:22580186
- GILT2 (Gamma-interferon-inducible lysosomal thiol reductase 2): involved in, IMP PMID:24491521
- Npc2h (Niemann-Pick type C-2h): involved in, IEP PMID:22580186
- GILT1 (Gamma-interferon-inducible lysosomal thiol reductase 1): involved in, IMP PMID:24491521
- hemo (hemotin): involved in, IMP PMID:27015288
- Npc2e (Niemann-Pick type C-2e): involved in, IEP PMID:22580186

Further genes annotated to more specific terms (48):
- ac (achaete)
- akirin (akirin)
- CG4325 (uncharacterized protein)
- CG4968 (uncharacterized protein)
- CG8046 (uncharacterized protein)
- Charon (charon)
- dgrn (degringolade)
- Diap2 (Death-associated inhibitor of apoptosis 2)
- Dredd (Death related ced-3/Nedd2-like caspase)
- Dro (Drosocin)
- eIF3f1 (eukaryotic translation initiation factor 3 subunit f1)
- Fadd (Fas-associated death domain)
- Gprk2 (G protein-coupled receptor kinase 2)
- grass (Gram-positive Specific Serine protease)
- hyd (hyperplastic discs)
- IKKbeta (I-kappaB kinase beta)
- imd (immune deficiency)
- kay (kayak)
- key (kenny)
- lncRNA:CR33942 (long non-coding RNA:CR33942)
- lola (longitudinals lacking)
- LUBEL (Linear Ubiquitin E3 ligase)
- MED25 (Mediator complex subunit 25)
- Parp1 (Poly-(ADP-ribose) polymerase 1)
- PGRP-LA (Peptidoglycan recognition protein LA)
- PGRP-LC (Peptidoglycan recognition protein LC)
- PGRP-SA (Peptidoglycan recognition protein SA)
- PGRP-SD (Peptidoglycan recognition protein SD)
- pnr (pannier)
- psh (persephone)
- Ptip (PAX transcription activation domain interacting protein)
- Rassf (Ras association family member)
- Rel (Relish)
- sick (sickie)
- smog (smog)
- SPE (Spatzle-Processing Enzyme)
- sphe (spheroide)
- Spt6 (Spt6)
- spz (spatzle)
- Tab2 (TAK1-associated binding protein 2)
- Tak1 (TGF-beta activated kinase 1)
- Traf6 (TNF-receptor-associated factor 6)
- Uba3 (Ubiquitin-like activating enzyme 3)
- Ubc4 (Ubiquitin conjugating enzyme 4)
- UbcE2M (NEDD8-conjugating enzyme UbcE2M)
- ush (u-shaped)
- velo (veloren)
- wisp (wispy)

GO term: positive regulation of defense response to bacterium
Any process that activates or increases the frequency, rate or extent of defense response to bacterium.
Identifier: GO:1900426
Synonyms: activation of defence response to bacteria; activation of defence response to bacterium; activation of defense response to bacteria; positive regulation of defence response to bacteria; positive regulation of defence response to bacterium; positive regulation of defense response to bacteria
Parent terms: is a positive regulation of response to biotic stimulus; is a positive regulation of defense response; is a positive regulation of response to external stimulus; is a regulation of defense response to bacterium
Regulates: positively regulates defense response to bacterium
Child terms with annotated genes: positive regulation of antibacterial peptide production (31); positive regulation of peptidoglycan recognition protein signaling pathway (20)
